Gene set: GOMF_UBIQUITIN_LIGASE_ACTIVATOR_ACTIVITY
Species: Mus musculus
Database: MSigDB 2026.2.Mm, GO molecular function
Description: ubiquitin ligase activator activity
Exact source: GO:1990757

Members (13):
- Fzr1 (fizzy and cell division cycle 20 related 1)
- Pten (phosphatase and tensin homolog)
- Cdc20b (cell division cycle 20B)
- Trib3 (tribbles pseudokinase 3)
- Btrc (beta-transducin repeat containing protein)
- Pin1rt1 (peptidyl-prolyl cis/trans isomerase, NIMA-interacting 1, retrogene 1)
- Skp1 (S-phase kinase-associated protein 1)
- Cdkn1b (cyclin dependent kinase inhibitor 1B)
- Pin1 (peptidyl-prolyl cis/trans isomerase, NIMA-interacting 1)
- Pex12 (peroxisomal biogenesis factor 12)
- Entrep1 (endosomal transmembrane epsin interactor 1)
- Rbck1 (RanBP-type and C3HC4-type zinc finger containing 1)
- Cdc20 (cell division cycle 20)
